FOXQ1
Homo sapiens, miEAA, miRTarBase mature

microRNAs (42):
hsa-miR-106a-5p, hsa-miR-106b-5p, hsa-miR-124-5p, hsa-miR-1271-5p, hsa-miR-130a-3p, hsa-miR-130b-3p, hsa-miR-17-5p, hsa-miR-19a-3p, hsa-miR-19b-3p, hsa-miR-20a-5p, hsa-miR-20b-5p, hsa-miR-24-3p, hsa-miR-301a-3p, hsa-miR-301b-3p, hsa-miR-335-5p, hsa-miR-3666, hsa-miR-378j, hsa-miR-3973, hsa-miR-422a, hsa-miR-4295, hsa-miR-4320, hsa-miR-454-3p, hsa-miR-4782-5p, hsa-miR-506-3p, hsa-miR-518a-5p,
hsa-miR-518c-5p, hsa-miR-519a-3p, hsa-miR-519b-3p, hsa-miR-519c-3p, hsa-miR-519d-3p, hsa-miR-520g-3p, hsa-miR-520h, hsa-miR-526b-3p, hsa-miR-527, hsa-miR-5706, hsa-miR-6507-3p, hsa-miR-6780a-3p, hsa-miR-6839-5p, hsa-miR-6881-3p, hsa-miR-7111-3p, hsa-miR-93-5p, hsa-miR-937-3p
